Organism: Macaca mulatta
Source: Gene Ontology annotations
Aspect: molecular function
Evidence codes: IEA electronic annotation

Genes annotated directly (1):
- PTDSS1 (phosphatidylserine synthase 1): enables, IEA

GO term: L-serine-phosphatidylcholine phosphatidyltransferase activity
Catalysis of the reaction: a 1,2-diacyl-sn-glycero-3-phosphocholine + L-serine = 1,2-diacyl-sn-glycero-3-phospho-L-serine + choline.
Identifier: GO:0106258
Parent terms: is a phosphotransferase activity, for other substituted phosphate groups
